PMC10319848-mmc1.pdf-3-HEYL HEYL
Homo sapiens, Enrichr library Rummagene transcription factors

Study: PMC10319848
Set type: gene sets mined from supplementary tables of open-access papers
Resource: https://rummagene.com/

Genes (34):
AEBP1 APOE ATF3 ATP1A2 CCN2 COL4A1 COL4A2 CSPG4 DAAM2 DCLK1 DHRS3 DPYSL3 EMILIN1 FRZB FSTL1 GPC3 GSN INHBA ISLR LFNG LPAR1 LTBP1 MMP14 MYL9 NES
NGFR NR2F1 SFRP1 SPARC TGFBI TIMP1 TNC TPM2 VSTM4
